# autosomal dominant brain small vessel disease 2A

Organism: Homo sapiens
Source: Rat Genome Database disease ontology annotations
Evidence codes: IAGP association of genotype and phenotype

A brain small vessel disease characterized by variable neurologic impairment resulting from disturbed vascular supply that leads to cerebral degeneration that has material basis in heterozygous mutation in COL4A2 on chromosome 13q34.

Genes annotated directly (2):
- COL4A2 (collagen type IV alpha 2 chain): IAGP from ClinVar; IAGP from OMIM; IAGP from ClinVar PMID:16199547; 7 more
- COL4A4 (collagen type IV alpha 4 chain): IAGP from ClinVar PMID:25741868

Identifier: DOID:0112314
Synonyms: BSVD2; Gould syndrome 2; POREN2; porencephaly 2
Parent terms: is a autosomal dominant disease; is a porencephaly; is a brain small vessel disease
